GO term: germarium-derived female germ-line cyst encapsulation
Species: Drosophila melanogaster
Database: Gene Ontology annotations
Description: Formation of a single follicular epithelium around the germ-line derived cells of a cyst formed in the germarium. An example of this process is found in Drosophila melanogaster.
Identifier: GO:0030708
Parent terms: is a female germ-line cyst encapsulation; part of germarium-derived egg chamber formation; part of follicle cell of egg chamber development
Aspect: biological process
Evidence codes: IGI genetic interaction; IMP mutant phenotype

Genes annotated directly (9):
- Nost (Nostrin): involved in, IGI with Cip4 PMID:25413347
- Scm (Sex comb on midleg): involved in, IMP PMID:14993188
- ph-p (polyhomeotic proximal): involved in, IMP PMID:14993188
- Src64B (Src oncogene at 64B): involved in, IMP PMID:16775001
- cher (cheerio): involved in, IMP PMID:12885568
- Cip4 (Cdc42-interacting protein 4): involved in, IMP PMID:25413347
- Mettl3 (Methyltransferase like 3): involved in, IMP PMID:21873203
- Sce (Sex combs extra): involved in, IMP PMID:14993188
- slmb (supernumerary limbs): involved in, IMP PMID:15857915
